# PMC6828590 F12

Organism: Homo sapiens
Source: Enrichr library PFOCR Pathways 2023
Set type: genes read from a pathway figure of a published paper
Resource: https://pfocr.wikipathways.org/

Genes (29):
TRAF6, SRI, MST1, STMN1, CRK, JUND, MOS, ATF2, DAXX, NGF, TRAF2, GCK, FAS, SRF, MEF2C, MAX, PAK2, ELK1, BDNF, TAB2, MPI, FLNA, ECSIT, CD14, EGFR,
TNF, EGF, NF1, PAK1

Study: PMC6828590
